Gene class: Cytokinetic bridge (subcellular location)
Species: Homo sapiens
Database: Human Protein Atlas

Genes (245):
NBPF12, NISCH, RASSF4, IFT43, MAGEE1, NBPF1, LRRC34, CHMP4C, HSD3B2, EVC2, NUPR1, BIRC5, KIF20B, DZIP1L, CUL3, LRRC17, L3MBTL3, DUSP11, ACTR1B, PRKCI, SEPTIN9, IGBP1, DNALI1, NUDCD2, TUBB2B,
CNFN, PHLPP2, ANKRD65, NEK3, SH3GL2, ZNF835, COPS2, MRRF, MIB1, IFT88, GSTM5, JRKL, KMT5B, NGRN, DOK3, AOX1, SEPTIN7, SKP1, NBPF15, PIK3CD, PCDH20, ENSG00000173867, FER1L6, KIF26B, TRIM45,
PDCD2, JPT1, SRA1, ENSG00000271254, PINLYP, ENSG00000272772, TUBB8B, HYDIN, GSTM3, NBPF19, KYAT3, OLFM4, CAPSL, FLAD1, PRKACB, BDKRB2, ESRRA, PRKACG, AKNAD1, PKNOX2, GXYLT2, DLD, ADRB2, CRACDL, CCDC40,
CENPV, ASRGL1, IDO1, C5orf58, RBM18, PRR23A, PRC1, LIX1, CHRNA2, CRYBB3, PRR23B, NBPF10, KLK6, ARL15, NALCN, PRKACA, DEGS1, PRR35, GSTM2, LUZP1, HPF1, C17orf100, TUBB6, CEP131, TUBB1,
TUBB3, DPYSL2, TPX2, DNAH2, SNRNP25, SPESP1, GPRIN2, MEGF6, MYOM3, TIAM1, EPB41, ATAD5, TTC28, PCDHA8, ABITRAM, IGBP1C, SLC16A4, SLC29A4, FCGBP, MTUS2, CLSTN2, SH2D3A, SKA1, KICS2, CDC7,
WASHC5, NBPF9, KIAA1671, CDC6, PRR23C, MGAT5B, ENSG00000286185, FGFR1, CAMKV, TSPAN31, ARL13B, CDCA8, C21orf91, TIRAP, PDE11A, CUEDC1, PURG, AAMP, HAUS3, OTUD7B, PRR5L, SEPTIN2, KCTD1, KIF20A, TRIM46,
ZBTB24, MTR, IQCB1, AIDA, KLHL4, NBPF8, RAPGEFL1, MATK, FRYL, CFAP54, DESI1, DNAJC8, S100B, TMEM237, ENSG00000197991, SACK1D, SNPH, KIF18A, CYTH4, CFAP99, RUNDC3B, FAN1, GSTM4, NYAP2, RAB11FIP3,
SETX, FSIP2, FAM50B, KIF2B, APC2, NBPF11, CENPE, NBPF26, MAPK8IP3, ANAPC7, ACTR1A, RBM20, TUBB4A, PKN1, NCAPH2, VLDLR, NBPF14, MAP2K5, GPX2, NBPF20, PHLDB1, CDC42, NEK2, ZNF654, PPEF1,
ENSG00000198211, PSMB8, TUBB, NAA15, RMDN3, TUBB4B, KIAA1143, HIGD1B, KCNV1, GLI4, HNF4G, HSD3B1, MARCKSL1, FUT9, TMEM9, FKBP6, EPAS1, DCTN1, SLFN13, PLCB4, PGAP6, PCIF1, ACOT12, GDPD3, PCDHA2,
RPGRIP1, NINL, PSMD2, EML4, TUBB2A, AGBL5, TUBB8, UNC119B, DET1, SLC12A4, PYCR3, PIK3R4, RABIF, LARP6, GALNT11, GSTM1, CISH, KLHL22, PLEKHA4, MEOX1
